Gene list: 500 genes down-regulated by SARS-CoV-2 (0.2 MOI) in human A549 cells transduced with ACE2 vector from GSE147507
Species: Homo sapiens
Database: Enrichr library COVID-19 Related Gene Sets 2021
Study: GSE147507
Set type: gene sets from coronavirus studies: infection signatures, host interactors and screen hits
Resource: https://maayanlab.cloud/covid19/

Genes (494):
ABHD12, ABHD2, ABHD4, ABR, ACAA2, ACACA, ACADVL, ACAT2, ACLY, ACO2, ACOX3, ACSS1, ACTB, ACTN1, ACTN4, ACTR1A, ADAM9, ADCY5, ADCY9, ADD1, ADH5, ADI1, AGR2, AHCY, AHNAK,
AKR1B1, AKR1B10, ALCAM, ALDH1B1, ALDH1L2, ALDH4A1, ALDOA, ALG8, AMBP, AMOTL1, ANK1, ANKRD1, ANKRD10, ANKRD52, ANO10, ANO6, ANXA1, ANXA11, ANXA2, ANXA3, ANXA6, ANXA9, AP1M2, AP2A2, AP2B1,
AP2M1, APLP2, APMAP, APP, ARHGAP1, ATP1A1, ATP2C1, ATP6AP1, ATP6V0E1, ATP6V1E1, ATP8B1, AXL, BANF1, BCAP31, BCAS1, BECN1, BLVRB, BMP1, BSG, CACNG4, CALR, CAP1, CAP2, CAPN1, CAPN2,
CAPNS1, CAPZB, CAV1, CCDC127, CCND1, CD44, CD59, CD63, CD68, CD81, CD82, CDA, CDC42EP1, CDH17, CDH4, CEACAM1, CEACAM6, CFL1, CGN, CLU, CNDP2, CNN2, COA3, COL18A1, COL4A1,
COL4A2, COL4A6, COL5A2, COL6A1, COPS6, CORO1C, COTL1, COX6A1, COXFA4, CPA4, CPE, CPM, CPPED1, CSRP1, CST1, CST2, CTC1, CTNNA1, CTSD, CTTN, CYBA, CYP51A1, CYSTM1, CYTH3, DAD1,
DAG1, DARS2, DDAH1, DDC, DHCR24, DHCR7, DKK3, DNHD1, DNM1, DOCK10, DPP3, DPP4, DPYSL5, DRAP1, DSG2, DYNC1H1, EBP, ECE1, ECH1, ECI2, EDEM2, EEF1A1, EFTUD2, EHD1, EHD2,
EIF3K, EIF5A, EIF6, ELAC2, EMC3, EMP3, ENO1, ENTPD6, EPB41L1, EPB41L2, EPHX1, ERGIC1, ERMP1, ETFA, ETFB, EXOSC1, EZR, FADS2, FAM114A1, FAM162A, FAM171A1, FASN, FBN1, FCGBP, FDFT1,
FDPS, FKBP1A, FLII, FLNA, FLNB, FRAS1, FSCN1, FUCA2, G6PC3, G6PD, GALNT18, GALNT5, GANAB, GATM, GFM2, GFPT2, GGCX, GHITM, GIPC1, GLG1, GLIPR1, GLP2R, GNAS, GNS, GPC1,
GPD1L, GPR39, GPRC5A, GPT2, GPX3, GRAMD1B, GSN, GSR, GSTO1, GSTP1, HM13, HMGA1, HMGCS1, HSPA12A, HSPG2, IDH3G, IGFBP6, IGFBP7, IL6R, ILK, INSIG1, ITGA3, ITGA6, ITSN1, JAK1,
JUP, KLHDC3, KLHL4, KRT15, KRT19, KRT20, KRT4, KRT7, KRT80, KRT81, KRT86, LAMA3, LAMB1, LAMB2, LAMB3, LAMC1, LAMC2, LASP1, LBH, LDHB, LDOC1, LGALS1, LIMA1, LIPA, LIPC,
LIPH, LMAN2, LMAN2L, LMNA, LOXL2, LPIN1, LRP1, LRPAP1, LSS, LTBP1, MACF1, MAGT1, MAMLD1, MAP1B, MAP4, MAPRE2, MATN2, MBOAT7, MCFD2, MDH1, MDH2, MFGE8, MGST3, MICAL2, MICALL1,
MICU1, MIPEP, MPDU1, MRPL24, MRPL27, MRPS18A, MSMO1, MSN, MST1R, MVD, MYH9, MYL6, MYLK, MYO18A, MYO1C, MYOF, MYRF, NCEH1, NDRG1, NDST1, NDUFA13, NDUFA2, NDUFA9, NDUFB2, NDUFB8,
NDUFS8, NEBL, NEDD8, NES, NFU1, NHERF1, NID2, NIPAL3, NME1, NOC4L, NOP10, NPC2, NRCAM, NRP2, NRSN2, NSDHL, NSFL1C, NT5E, NUBP2, NUDC, NXN, OAZ1, OCIAD2, OGDH, OLFML2A,
OTUB2, OXTR, P4HA2, PAPLN, PARP4, PCCB, PCDHAC1, PDIA6, PDLIM7, PEA15, PEBP1, PEF1, PET100, PFKFB4, PFKP, PFN1, PGK1, PHB1, PHKB, PIGS, PINK1, PITRM1, PKM, PLCD3, PLD3,
PLOD1, PLP2, PLS3, PLXNA2, PPME1, PPP1CA, PPP2R1A, PRDX1, PRDX3, PRKACA, PRKAR1B, PRKCA, PRKCSH, PRKDC, PRMT2, PROCR, PRR13, PRSS23, PSAP, PSG4, PSG5, PSMB1, PSMB2, PSMB3, PSMB5,
PSMB6, PSMB7, PSMD2, PSMD4, PTPRF, PTPRN2, PXN, PYGB, RAB3B, RAP1GAP, RASGRP3, RHOC, RNF167, RPA1, RPL18, RPL26L1, RPN2, RPS19, RPS26, RPS4X, RPS9, RSU1, RTN3, RTN4, RUVBL2,
S100A10, S100A11, S100A16, S100A3, S100A6, SCARA3, SCD, SDHA, SERPINE1, SERPINH1, SF3B5, SFN, SH3BGRL3, SH3KBP1, SLC16A2, SLC1A4, SLC38A10, SLC41A3, SLC6A6, SLCO2B1, SLIRP, SMARCA2, SND1, SNRPD2, SORL1,
SORT1, SPATS2L, SPNS2, SPTAN1, SREBF1, SREBF2, SRP14, STK32B, SUN2, SVIL, SYNGR2, TAGLN, TAGLN2, TBXAS1, TCN2, TDRKH, TECR, TGFBR2, THBS1, TIMP2, TK1, TLN1, TM4SF4, TM7SF2, TMBIM6,
TMED9, TMEM109, TMEM14B, TMEM43, TMEM59, TNC, TPCN1, TPD52L2, TPI1, TPM1, TRAFD1, TRAPPC1, TRIM16, TRIM45, TRNP1, TSPAN15, TSPO, TUBA1A, TUBA1B, TUBA4A, TUBB2A, TUBB4A, TUBB4B, TXNRD1, UBA1,
UBB, UBL5, UCN2, UNC13D, UPK1B, UQCR10, UQCRC1, UQCRQ, USP5, VAT1, VCAN, VCL, VIL1, VIM, WDR4, WNT9A, YBX1, ZNF185, ZYX
